# fatty alcohol biosynthetic process

Organism: Arabidopsis thaliana
Source: Gene Ontology annotations
Aspect: biological process
Evidence codes: IDA direct assay

The chemical reactions and pathways resulting in the formation of fatty alcohol.

Genes annotated directly (1):
- MS2: involved in, IDA PMID:21813653

Identifier: GO:1903175
Synonyms: fatty alcohol anabolism; fatty alcohol biosynthesis; fatty alcohol formation; fatty alcohol synthesis
Parent terms: is a alcohol biosynthetic process; is a fatty acid derivative biosynthetic process; is a fatty alcohol metabolic process
